Cell type: Splat_377, allen brain
Species: Homo sapiens
Database: Human Reference Atlas ASCT+B tables
Located in: gray matter of forebrain
Organ: allen brain
References: Siletti, Kimberly et al. 2022. "Transcriptomic diversity of cell types across the adult human brain." bioRxiv. https://doi.org/10.1101/2022.10.12.511898; https://doi.org/10.1101/2022.10.12.511898

Gene markers (3):
- DIRAS3 (DIRAS family GTPase 3)
- ZIC2 (Zic family zinc finger 2)
- LHX1 (LIM homeobox 1)
